GO term: regulation of vesicle-mediated transport
Species: Nakaseomyces glabratus CBS 138
Database: Gene Ontology annotations
Description: Any process that modulates the rate, frequency, or extent of vesicle-mediated transport, the directed movement of substances, either within a vesicle or in the vesicle membrane, into, out of or within a cell.
Identifier: GO:0060627
Parent terms: is a regulation of cellular process; is a regulation of transport
Regulates: regulates vesicle-mediated transport
Child terms with annotated genes: regulation of exocytosis (3); regulation of Golgi to plasma membrane protein transport (1); regulation of endocytic recycling (1)
Aspect: biological process
Evidence codes: IEA electronic annotation

Genes annotated directly (1):
- CAGL0F05269g: acts upstream of or within, IEA

Further genes annotated to more specific terms (3):
- RSP5 (NEDD4 family E3 ubiquitin-protein ligase)
- CAGL0C02453g
- CBK1 (serine/threonine protein kinase CBK1)
